PFOCR Pathways 2023
Organism: Homo sapiens
Source: Enrichr
Each entry lists genes read from a pathway figure of a published paper.

PMC8066409 F2: MAVS, TBK1, TRAF6, IRF3, BAX, TRAF3, CGAS, TRAF2
PMC6966530 F11: ACLY, LDHA, FASN, GRB2, PDK1, PDC
PMC7456869 F4: AR, ACE2, ACE, MRGPRX2, MRGPRB1, ATR
PMC7472658 F6: IRS1, RHEB, PTEN, TSC2, TSC1, RICTOR, MTOR
PMC7140057 F5: CDK9, CDK6, CDK4, CDK2, C2
PMC7689008 F1: TF, SRC, TRF, PTEN, FYN, EIF4E, MTOR
PMC3807000 F2: NF1, PTEN, TSC2, TSC1, MTOR
PMC8061373 F1: ACE2, TBK1, STRAP, IRF3, TLR3
PMC5501768 F1: NRAS, PDGFRB, AXL, ERBB2, PTEN, MET, BRAF, EGFR
PMC7791871 F7: LATS2, LATS1, PTEN, MTOR, SAV1
PMC6948367 F3: IRF1, IL6, CD4, TRAF6, IRF3, ATM, TAB2, TAB1
PMC7180296 F6: NR1I3, CA1, MYOG, AKTIP, CP, ATR
PMC7813845 F3: BRD4, IL1B, PYCARD, RELA, NLRP3, CASP1, IL18
PMC7539774 F6: PKM, PIGQ, LDHA, PDK1, HK1, GPI, PFKP
PMC6557692 F1: RELA, XIAP, FAS, FADD, TNF
PMC7576747 F2: SP1, JUN, CAT, STAT1, MYC, BAX, SIRT1
PMC7823834 F2: APC, BAD, PLP2, RUNX1, BAX, FOXO1
PMC7731760 F5: PURB, RRM2, RRM1, PURA, ADK
PMC3095770 F2: PCSK2, POMC, PCSK1, STAT3, NHLH2, CPE, PRCP
PMC7261485 F9: ARC, DLG4, SV2A, SYP, ATP11B, MAPK14
PMC7827270 F2: ERCC1, ERCC2, GSTP2, GSTP-PS, GSTP1, XRCC1, SLC31A1
PMC7402354 F2: LYN, SRC, SYK, TRAF4, CD36
PMC7427992 F7: TG, LAG3, CXCR3, CTLA4, CCR7, CD69, TIGIT, CD44
PMC6923311 F1: FEN1, EXO1, RIF1, ATM, DNA2, BRCA1, GC
PMC7457372 F6: ATG3, ULK1, ATG7, SQSTM1, MTOR
PMC7015249 F9: TLR2, TLR1, IL6, SAA2, PAM, SAA1, CSK, TLR4
PMC7294576 F9: CDH2, CDH1, BAX, PDK1, MMP9, CD44
PMC8070209 F10: CASP9, XRCC1, BAX, CASP3, ATF6
PMC7046484 F8: POFUT1, CDH2, CDH1, FOS, MMP9, EGFR
PMC7393270 F6: FOXA2, FABP2, MUC2, HNF1A, HNF4A, APOC2, OSM, APOA4
PMC6270990 F2: CD86, CD4, APC, CD80, CD28
PMC7563227 F2: SRC, CXCR2, STAT3, CCL20, LRP6, SDC1, MET, CS
PMC7311998 F5: BMP4, BMPR2, SMAD5, ID1, SMAD1, SMAD9
PMC7875896 F8: TGFB1, SMAD3, SMAD2, MMP2, CCL4, TIMP1
PMC6452301 F4: SORT1, LPL, TET2, ANGPTL3, PCSK9, APOA5, LDLR
PMC7163125 F10: ARNT, AHR, MTOR, GLI1, SGK1
PMC7401717 F8: LATS2, TAFAZZIN, BAX, CCN2, CCN1, VEGFA
PMC7780621 F3: MUC1, CXCL12, CXCR2, CXCR4, VEGFC, CCR7
PMC7673349 F2: SOX2, SHH, ALDH1A1, NANOG, CD47, HIF1A, CD44
PMC7352181 F1: TGFB1, ACE2, ACE, HIF1A, CTSD
